Gene list: PMC7407683 F1
Species: Homo sapiens
Database: Enrichr library PFOCR Pathways 2023
Study: PMC7407683
Set type: genes read from a pathway figure of a published paper
Resource: https://pfocr.wikipathways.org/

Genes (9):
CAMP DGAT2 FAS FSHR LDLR LPL RARB RDH10 UCP1
